prostaglandin H2 endoperoxidase reductase activity (GO:0036130)
Homo sapiens, miEAA, GO Annotations indirect mature

microRNAs (2):
hsa-miR-98-5p, hsa-miR-155-5p
